# GOMF_PHOSPHATIDYLINOSITOL_PHOSPHOLIPASE_C_ACTIVITY

Organism: Homo sapiens
Source: MSigDB 2026.2.Hs, GO molecular function

phosphatidylinositol phospholipase C activity

Members (7):
- PLCB4 (phospholipase C beta 4)
- PLCB2 (phospholipase C beta 2)
- PLCD1 (phospholipase C delta 1)
- PLCB1 (phospholipase C beta 1)
- PLCG1 (phospholipase C gamma 1)
- PLCB3 (phospholipase C beta 3)
- PLCD4 (phospholipase C delta 4)

Exact source: GO:0120548
